sinus venosus morphogenesis
Rattus norvegicus, Gene Ontology annotations

The process in which the sinus venosus is generated and organized. The sinus venosus is a heart chamber attached to the atrium on the venous side of the embryonic heart.

Identifier: GO:0003236
Parent terms: is a cardiac chamber morphogenesis; part of sinus venosus development
Aspect: biological process
Evidence codes: IEA electronic annotation; ISO sequence orthology

Genes annotated directly (1):
- Mesp1 (mesoderm posterior bHLH transcription factor 1): involved in, IEA; ISO
